# Human adenovirus 71 ssDNA-binding protein (gene: E2A)

Organism: Homo sapiens
Source: Enrichr library Virus-Host PPI P-HIPSTer 2020
Set type: human proteins that interact, or are predicted to interact, with a virus or viral protein
Resource: http://phipster.org/

Genes (28):
TCERG1, UBC, APP, YWHAQ, PRPF40A, H4C1, YWHAE, CTNNB1, YWHAZ, CDC23, SFN, YWHAH, UBD, GRB2, CSNK2A1, YWHAG, FN1, SRC, BAG3, HLA-C, CUL1, CDK2, CHERP, YWHAB, H2BC21,
NPM1, H2AC4, EP300
